microRNA set: GOT2
Species: Homo sapiens
Database: miEAA, miRTarBase mature

microRNAs (7):
hsa-miR-16-5p, hsa-miR-17-3p, hsa-miR-196a-5p, hsa-miR-342-3p, hsa-miR-484, hsa-miR-92a-3p, hsa-miR-93-3p
